Organism: Homo sapiens
Source: Probes & Drugs

Targets (4):
- HEXA (hexosaminidase subunit alpha): biochemical pActivity 6.57
- HEXB (hexosaminidase subunit beta): biochemical pActivity 6.63
- HHEX (hematopoietically expressed homeobox): biochemical pActivity 4.7
- OGA (O-GlcNAcase): biochemical pActivity 7.16

Compound: N-Acetyl-glucosamine thiazoline
